Phenotype: abnormal adrenal gland secretion
Species: Rattus norvegicus
Database: Rat Genome Database, Mammalian Phenotype annotations
Description: altered ability of the surparenal gland to produce or secrete hormones
Identifier: MP:0001739
Parent terms: is a abnormal adrenal gland physiology

Genes whose perturbation gives this phenotype (1):
- Tspo (translocator protein): PMID:29074640
